Structure: antennal segment
Species: Drosophila melanogaster
Database: Alliance of Genome Resources curated wild-type expression
Description: Segment anterior to the intercalary segment. In the adult it bears the antennae.
Identifier: FBbt:00000009
Parent terms: is a procephalic segment
Child terms with annotated genes: embryonic antennal segment (115); larval antennal segment (184); adult antennal segment (374); deutocerebrum (281); antennal sense organ (217)
Further genes annotated only to more specific terms: 616

Genes expressed here (9):
- en (engrailed): (embryonic stage 16, immunohistochemistry) PMID:1483381; (dorsal closure stage, immunohistochemistry) PMID:1483381; 12 more
- bi (bifid): (embryonic stage 13, in situ reporter) PMID:9108065; (embryonic stage 11, RNA in situ) PMID:8325232; 3 more
- Wnt5 (Wnt oncogene analog 5): (embryonic stage 10, immunohistochemistry) PMID:7883074; (embryonic stage 10, northern) PMID:1425336; 1 more
- arm (armadillo): (embryonic stage 9, immunohistochemistry) PMID:2225066
- mirr (mirror): (embryonic stage 11, in situ reporter) PMID:12835379
- wg (wingless): (embryonic stage, immunohistochemistry) PMID:1483381
- ss (spineless): (embryonic stage 10, in situ reporter) PMID:17084833; (dorsal closure stage, in situ reporter) PMID:17084833; 9 more
- ems (empty spiracles): (extended germ band stage, RNA in situ) PMID:1376248; (embryonic stage 15, RNA in situ) PMID:1376248; 13 more
- hh (hedgehog): (embryonic stage, RNA in situ) PMID:1394430
